Disease: Perinatal Lethal Hypophosphatasia
Species: Rattus norvegicus
Database: Rat Genome Database disease ontology annotations
Identifier: DOID:9004919
Parent terms: is a hypophosphatasia
Evidence codes: ISO sequence orthology

Genes annotated directly (1):
- Alpl (alkaline phosphatase, biomineralization associated): ISO from ClinVar PMID:10679946
